# origin recognition complex

Organism: Gallus gallus
Source: Gene Ontology annotations
Aspect: cellular component
Evidence codes: IEA electronic annotation

A multisubunit complex that is located at the replication origins of a chromosome.

Genes annotated directly: part of, IEA (6):
ORC4 ORC5 ORC2 ORC3 CC2D1B ORC6

Further genes annotated to more specific terms (2):
- LRWD1 (leucine rich repeats and WD repeat domain containing 1)
- MCM2 (minichromosome maintenance complex component 2)

Identifier: GO:0000808
Synonyms: ORC; origin of replication recognition complex
Parent terms: is a protein-containing complex; part of chromosome
Child terms with annotated genes: nuclear origin of replication recognition complex (8)
